Organism: Sus scrofa
Source: Gene Ontology annotations
Aspect: molecular function
Evidence codes: IBA biological aspect of ancestor

Genes annotated directly (3):
- NAPG: enables, IBA
- NAPB: enables, IBA
- NAPA: enables, IBA

GO term: soluble NSF attachment protein activity
Binding to both N-ethylmaleimide-sensitive fusion protein (NSF) and a cis-SNARE complex (i.e. a SNARE complex in which all proteins are associated with the same membrane) and increasing the ATPase activity of NSF, thereby allowing ATP hydrolysis by NSF to disassemble the cis-SNARE complex.
Identifier: GO:0005483
Synonyms: SNAP
Parent terms: is a protein-macromolecule adaptor activity
